B cells, Oral
Homo sapiens, singleCellBase

Papers: High expression of ACE2 receptor of 2019-nCoV on the epithelial cells of oral mucosa
Tissue: Oral

Markers, PMID 32094336 (3):
- CD79A (CD79a molecule)
- FCRL5 (Fc receptor like 5)
- SLAMF7 (SLAM family member 7)
